# chromosome, centromeric region

Organism: Saccharomyces cerevisiae S288C
Source: Gene Ontology annotations
Aspect: cellular component
Evidence codes: IBA biological aspect of ancestor; IDA direct assay; IEA electronic annotation; IMP mutant phenotype

The region of a chromosome that includes the centromeric DNA and associated proteins. In monocentric chromosomes, this region corresponds to a single area of the chromosome, whereas in holocentric chromosomes, it is evenly distributed along the chromosome.

Genes annotated directly (22):
- HIR1 (Hir1p): located in, IDA PMID:11782447; IEA
- DCC1 (Dcc1p): is active in, IBA
- ZIP1 (Zip1p): located in, IDA PMID:26653857
- HRR25 (serine/threonine protein kinase HRR25): located in, IDA PMID:16990132
- FUN30 (DNA-dependent ATPase FUN30): located in, IDA PMID:23028372
- KRE28 (Kre28p): located in, IDA PMID:14565975; IEA
- PSH1 (ubiquitin-protein ligase PSH1): located in, IDA PMID:21070970
- SLD3 (Sld3p): is active in, IBA | located in, IDA PMID:23746350
- RLF2 (Rlf2p): located in, IDA PMID:11782447
- DBF4 (protein serine/threonine kinase activating protein DBF4): located in, IDA PMID:23746350
- SLX5 (SUMO-targeted ubiquitin ligase complex subunit SLX5): is active in, IBA | located in, IDA PMID:23785440; IEA
- GCN5 (histone acetyltransferase GCN5): located in, IDA PMID:18039853
- INO80 (chromatin-remodeling ATPase INO80): is active in, IMP PMID:23207916
- CST9 (SUMO ligase CST9): is active in, IDA PMID:19056898; IDA PMID:23593021; IMP PMID:23593021
- CAC2 (Cac2p): located in, IDA PMID:11782447
- CDC7 (serine/threonine protein kinase CDC7): located in, IDA PMID:23746350
- SLD7 (Sld7p): located in, IDA PMID:23746350
- REC8 (Rec8p): is active in, IDA PMID:23246437 | located in, IEA
- STH1 (RSC chromatin remodeling complex ATPase subunit STH1): located in, IDA PMID:12697820
- PLC1 (phosphatidylinositol phospholipase C): located in, IDA PMID:10779349; IDA PMID:12756538
- CBF1 (Cbf1p): located in, IDA PMID:9407032; IEA
- YTA7 (chromatin segregase YTA7): located in, IDA PMID:32079723; IEA

Genes annotated directly: located in, IEA (18):
- IRR1 (cohesin subunit IRR1)
- SPT4 (transcription elongation factor SPT4)
- CSM1 (Csm1p)
- CTF13 (Ctf13p)
- SCC2 (cohesin-loading factor complex subunit SCC2)
- CBF2 (Cbf2p)
- SLK19 (Slk19p)
- MTW1 (MIND complex subunit MTW1)
- CEP3 (Cep3p)
- SGO1 (Sgo1p)
- CSE4 (centromeric DNA-binding histone H3-like protein CSE4)
- NDC80 (kinetochore-associated Ndc80 complex subunit NDC80)
- SIR1 (Sir1p)
- CBF5 (pseudouridine synthase CBF5)
- MOB1 (Mob1p)
- MCD1 (kleisin alpha)
- MIF2 (Mif2p)
- LRS4 (Lrs4p)

Further genes annotated to more specific terms (67):
DAD1, SCM3, MAD2, CMG1, NUF2, DSL1, IML3, CHL4, BIK1, CNN1, BIR1, OKP1, CIN8, CRM1, MAD1, MAM1, CTF3, KIP3, NSL1, NKP2, SPC19, CTF19, SPC105, MCM16, WIP1,
DAD4, CDC5, MHF1, NUR1, BUB1, NKP1, YBP2, SPO13, ULS1, STU2, NNF1, IPL1, HSK3, KAR9, AME1, SKP1, GLC7, SPC24, PPH22, MCM22, HHT2, SLX8, DAM1, MPS1, YCS4,
FIN1, DAD2, STU1, SPC34, RTS1, DSN1, ASK1, DAD3, RIO1, HHT1, BUB3, MCM21, SPC25, MHF2, PAT1, KIP1, DUO1

Identifier: GO:0000775
Synonyms: centromere complex; chromosome, centric region
Parent terms: is a chromosomal region
Child terms with annotated genes: condensed chromosome, centromeric region (83); CBF3 complex (4); chromosome, centromeric core domain (5)
